Gene list: positive regulation of protein phosphorylation (GO:0001934)
Species: Caenorhabditis elegans
Database: WormEnrichr library GO Biological Process AutoRIF Predicted zscore
Set type: genes predicted for the term from their co-expression with genes already linked to it

Genes (200):
arid-1, maco-1, let-92, set-25, Y14H12B.2, nos-1, pos-1, pole-1, zyg-11, ced-2, ani-1, C05C10.5, ing-3, wee-1.3, nyn-2, puf-6, npp-18, jmjd-2, asd-1, let-99, ztf-8, rif-1.1, puf-5, npp-10, ergo-1,
par-3, gsox-1, tres-1, haps-1, mes-4, F56C9.10, imb-2, F31B9.3, meg-1, num-1, mrg-1, tba-1, ced-9, R05H10.3, mcm-3, hsr-9, zen-4, nasp-2, swsn-7, scc-1, top-2, xpo-1, spn-4, vps-39, efl-1,
meg-3, sumv-1, mcm-4, lex-1, K09E3.7, evl-18, wdr-5.3, gpd-1, lat-1, Y50D4C.6, tbp-1, ran-1, gon-4, citk-2, mes-1, athp-2, cyk-4, mlh-1, npp-3, plk-1, pqn-51, ZK829.9, sur-2, nrd-1, T20F5.6,
lin-54, picc-1, mei-1, meg-2, dpy-28, ints-7, tbc-2, egg-6, htz-1, unc-71, ifet-1, drsh-1, C08F8.3, mex-6, sup-17, R09F10.3, isw-1, cup-14, cyb-2.1, F26G5.1, F14H3.5, pig-1, usip-1, bath-42, ubr-5,
C49F5.6, ari-1.4, ekl-5, F59E12.1, rfc-3, emb-5, sur-6, pola-1, unc-40, ZK524.4, Y119C1A.1, apr-1, gtf-2H2C, icp-1, cdl-1, cdc-25.1, hsf-1, mtm-3, mip-2, tag-266, npp-8, F41G3.6, W03C9.2, T19H12.2, tsp-12,
gld-3, pqn-59, T09B9.1, fsn-1, orc-1, lag-1, ZC53.1, patr-1, dpff-1, rict-1, crml-1, meg-4, hmp-2, C09H10.5, bath-41, C32D5.10, act-2, rcor-1, D2030.8, F48A11.4, mex-5, cyb-1, spat-1, grp-1, C50E3.5,
daf-18, cfp-1, rga-3, pqe-1, athp-1, otub-4, orc-4, kin-4, npp-7, glp-1, era-1, dcap-2, F23D12.2, jhdm-1, wdr-4, dnj-5, mcm-2, tlk-1, cpb-3, gln-6, cpna-3, trcs-2, fem-2, lsd-1, F14D7.2,
pph-4.2, mbtr-1, rbr-2, sinh-1, dscc-1, klp-18, samp-1, rnr-1, mex-1, ulp-2, lin-65, dut-1, ccr-4, brf-1, xpo-2, M01E5.3, F12F6.1, C50B6.3, ced-4, zif-1, hrpf-2, F54D10.5, sqv-5, noca-1, Y48G1C.8
